Organism: Homo sapiens
Source: GenCC gene-disease validity submissions

Genes (1):
- GJB2 (gap junction protein beta 2): strong (autosomal dominant, Genomics England PanelApp); supportive (autosomal dominant, Orphanet) PMID:20854437 PMID:22960825; definitive (autosomal dominant, G2P) PMID:10369869

Disease: keratoderma hereditarium mutilans
Identifier: MONDO:0007422
